Organism: Homo sapiens
Source: ChEA3 tissue library, other lower GI
Content: genes co-expressed with the factor in samples of this tissue

Co-expressed genes (300):
FRS2, ZNF354C, ZBTB33, ZFP1, MANEA, NEDD1, SMARCAD1, MAP4K5, HAUS6, TMEM106B, POT1, CDC27, G2E3, ATF2, SMAD5, WDR36, MIB1, OSBPL8, CHML, PRKD3, HECTD2, KLHL7, SLC30A6, HLTF, SUV39H2,
ZNF17, ZFP28, BCLAF1, SMARCA5, GNPDA2, PCNX4, RBBP9, PTAR1, RBM26, GPR180, CAMSAP2, MTX3, EXOC5, ZNF184, ZNF624, FKTN, EFCAB7, ZFP69B, TRIM33, ZNF780B, ZNF300, CEP85L, TNPO1, CCNJ, ZBTB41,
TIGD7, STYX, RAB11FIP2, GMPS, CLOCK, TMEM184C, C18orf54, ZNF510, ZNF146, SLC39A10, EIF2AK2, TRIM23, LIN9, ASF1A, SOCS4, CHIC1, PLEKHA8, TAF2, PAPOLG, REST, ERGIC2, CRYZP1, MAP3K7, QKI, RB1,
EPM2AIP1, TMED8, AEBP2, LTN1, ZNF107, KATNAL1, TAF9B, SAMTOR, CHM, QSER1, ETAA1, ATRX, HSPA13, PRKCI, FAM13B, ZMYM1, DCAF16, ALG10B, UBA6, TRPC1, ABCE1, ZNF709, GTF2A1, AKAP11, XPO4,
ZXDB, ZNF92, ZDHHC17, C5orf22, ZNF420, HCFC2, RBAK, TUBE1, TOP2B, TAF1A, LATS1, UBXN2B, PPAT, ZFYVE16, ZNF25, ATP11C, MFAP3, RPRD1A, RC3H1, CPSF6, TAS2R14, INTS2, IPO11, MRPL42, PPP2R5E,
ICE2, GPRASP3, DZIP3, TASOR, GABPA, DCLRE1A, TRAPPC13, FBXO11, ZNF286A, RP11-210N13.1, SP4, G3BP1, IMPACT, RFX3, ZNF148, ZNF441, ZNF678, USP37, BMI1, CASD1, PHF6, JMY, CCDC14, ZBTB11, MEX3C,
WDR35, SLC36A4, GULP1, TRUB1, AFF4, DDX6, UBE3A, RBM27, ZBTB44, OXR1, RMP64, PYGO1, ZNF84, ZNF181, FANCM, DCAF17, ZYG11B, SMC6, CACNA2D1, CENPI, DIMT1, PIAS2, ERI1, UBXN7, TAS2R20,
DCUN1D4, DIS3, GOPC, TMTC3, PRPF40A, DNAJB14, ELMOD2, XPO1, CCNT1, MOSPD2, DCBLD2, DCUN1D1, CDC73, APPBP2, ADAM10, SLC25A36, VMA21, ZNF112, SENP6, MBLAC2, ZNF12, ZNF770, GEN1, EPC2, ABCA11P,
TSNAX-DISC1, ATAD1, PTPN4, GUF1, ZNF180, PABPC4L, TAF5, ZNF117, PURB, CEP120, PPIP5K2, NUFIP2, SMAD4, MATR3, ZNF680, HACE1, GXYLT1, SMIM13, RP11-526D8.11, ZFX, NLGN1, ZNF197, IFT80, ZNF24, BRAF,
SYNCRIP, LZTFL1, YTHDC2, STRN, LIN54, MSL2, ZNF449, INTS8, DESI2, RFTN2, ZBTB6, RCHY1, APPL1, PDE6C, CCNC, GPR85, SLC25A40, PIK3C2A, ZKSCAN8, PCDH15, FAM171B, RPS6KB1, KLHL9, CACUL1, TRMT1L,
FIGNL1, MBTD1, ZBED5, WWC2, CFAP97, ZNF287, CBFB, LNPEP, LEMD3, ZNF41, PUS7, KANSL1L, TMEM263, ZBTB26, MARCHF7, CGGBP1, TIA1, SPATA31H1, ZFP69, NHLRC2, PHC3, MICU3, BPNT2, SOS1, MAP3K2,
STAM2, ZNF732, FBXO30, NEMP1, MAK16, TRMT5, ZNF654, MYEF2, ST6GAL2, ANKRD13C, CNOT7, FXR1, TMEM170B, RCBTB2, WDHD1, ARL6, RFX7, LANCL1, ZNF736, ZNF644, AC008914.1, RANBP6, LRRC40, TWSG1, GPBP1

Transcription factor: ZNF260 (zinc finger protein 260)
